Organism: Sus scrofa
Source: Gene Ontology annotations
Aspect: biological process
Evidence codes: IEA electronic annotation

Genes annotated directly (3):
- INSM1 (INSM transcriptional repressor 1): involved in, IEA
- CD34 (CD34 molecule): involved in, IEA
- NEUROG3 (neurogenin 3): involved in, IEA

GO term: transdifferentiation
The conversion of a differentiated cell of one fate into a differentiated cell of another fate without first undergoing cell division or reversion to a more primitive or stem cell-like fate.
Identifier: GO:0060290
Parent terms: is a cell differentiation
